# presynapse to nucleus signaling pathway (GO:0099526)

Organism: Mus musculus
Source: miEAA, GO Annotations indirect mature

microRNAs (32):
mmu-miR-101a-3p, mmu-miR-101b-3p, mmu-miR-144-3p, mmu-miR-181a-5p, mmu-miR-1b-5p, mmu-miR-218-5p, mmu-miR-24-3p, mmu-miR-297b-3p, mmu-miR-329-3p, mmu-miR-335-3p, mmu-miR-342-3p, mmu-miR-362-3p, mmu-miR-377-3p, mmu-miR-466a-3p, mmu-miR-466b-3p, mmu-miR-466c-3p, mmu-miR-466d-3p, mmu-miR-466d-5p, mmu-miR-466e-3p, mmu-miR-466f-3p, mmu-miR-466h-3p, mmu-miR-466i-3p, mmu-miR-466i-5p, mmu-miR-466k, mmu-miR-466l-5p,
mmu-miR-466m-3p, mmu-miR-466o-3p, mmu-miR-466p-3p, mmu-miR-467g, mmu-miR-5119, mmu-miR-758-3p, mmu-miR-9-5p
